Organism: Pseudomonas aeruginosa PAO1
Source: Gene Ontology annotations
Aspect: molecular function
Evidence codes: IBA biological aspect of ancestor

Genes annotated directly (1):
- PA3345 (hypothetical protein): enables, IBA

GO term: protein histidine kinase binding
Binding to a protein histidine kinase.
Identifier: GO:0043424
Synonyms: histidine kinase binding; histidine-protein kinase binding; protein-histidine kinase binding
Parent terms: is a protein kinase binding
